ELOC (Homo sapiens): relations recorded in MSigDB transcription factor motif sets

ELOC has its expression controlled by MAZ; PAX4; ZEB1.